GO term: ISG15 transferase activity
Species: Rattus norvegicus
Database: Gene Ontology annotations
Description: Catalysis of the transfer of ISG15 from one protein to another via the reaction X-ISG15 + Y = Y-ISG15 + X, where both X-ISG15 and Y-ISG15 are covalent linkages.
Identifier: GO:0042296
Parent terms: is a ubiquitin-like protein transferase activity
Child terms with annotated genes: ISG15 conjugating enzyme activity (1); ISG15 ligase activity (1)
Aspect: molecular function
Evidence codes: IBA biological aspect of ancestor; IEA electronic annotation; ISO sequence orthology

Genes annotated directly (3):
- Ube2e1 (ubiquitin-conjugating enzyme E2E 1): enables, ISO
- Ube2e2 (ubiquitin-conjugating enzyme E2E 2): enables, ISO
- Ube2l6 (ubiquitin-conjugating enzyme E2L 6): enables, IBA; IEA; ISO

Further genes annotated to more specific terms (1):
Herc6
